1-2 toe complete cutaneous syndactyly
Homo sapiens, Human Phenotype Ontology gene annotations

Identifier: HP:0005767
Parent terms: is a Cutaneous syndactyly of toes

Genes with this phenotype in their diseases (1):
- MAP3K20 (mitogen-activated protein kinase kinase kinase 20): Split-foot malformation-mesoaxial polydactyly syndrome (ORPHA:488232, frequent)
